Phenotype: Intestinal polyposis
Species: Homo sapiens
Database: Human Phenotype Ontology gene annotations
Description: The presence of multiple polyps in the intestine.
Identifier: HP:0200008
Synonyms: Multiple intestinal polyps
Parent terms: is a Intestinal polyp
Child terms with annotated genes: Large intestinal polyposis (25); Small intestinal polyposis (5); Serrated intestinal polyps (1)

Genes with this phenotype in their diseases (25):
- TGFBR2 (transforming growth factor beta receptor 2): Lynch syndrome (ORPHA:144, occasional)
- MSH2 (mutS homolog 2): Lynch syndrome (ORPHA:144, occasional)
- BUB1B (BUB1 mitotic checkpoint serine/threonine kinase B): Mosaic variegated aneuploidy syndrome (ORPHA:1052, occasional)
- PTEN (phosphatase and tensin homolog): Macrocephaly-intellectual disability-autism syndrome (ORPHA:210548, occasional); Bannayan-Riley-Ruvalcaba syndrome (ORPHA:109, very frequent)
- MSH6 (mutS homolog 6): Lynch syndrome (ORPHA:144, occasional)
- BUB1 (BUB1 mitotic checkpoint serine/threonine kinase): Mosaic variegated aneuploidy syndrome (ORPHA:1052, occasional)
- TRIP13 (thyroid hormone receptor interactor 13): Mosaic variegated aneuploidy syndrome (ORPHA:1052, occasional)
- ENG (endoglin): Hereditary hemorrhagic telangiectasia (ORPHA:774, occasional)
- APC (APC regulator of Wnt signaling pathway): Desmoid tumor (ORPHA:873, frequent)
- GNAS (GNAS complex locus): McCune-Albright syndrome (OMIM:174800)
- PDGFRA (platelet derived growth factor receptor alpha): polyps, multiple and recurrent inflammatory fibroid, gastrointestinal (OMIM:175510)
- PMS2 (PMS1 homolog 2, mismatch repair system component): Lynch syndrome (ORPHA:144, occasional)
- CTNNB1 (catenin beta 1): Desmoid tumor (ORPHA:873, frequent)
- MLH1 (mutL homolog 1): Lynch syndrome (ORPHA:144, occasional)
- SEC23B (SEC23 homolog B, COPII component): Cowden syndrome 7 (OMIM:616858)
- PMS1 (PMS1 homolog 1, mismatch repair system component): Lynch syndrome (ORPHA:144, occasional)
- HEPACAM (hepatic and glial cell adhesion molecule): Macrocephaly-intellectual disability-autism syndrome (ORPHA:210548, occasional)
- ACVRL1 (activin A receptor like type 1): Hereditary hemorrhagic telangiectasia (ORPHA:774, occasional)
- SMAD4 (SMAD family member 4): Hereditary hemorrhagic telangiectasia (ORPHA:774, occasional)
- BUB3 (BUB3 mitotic checkpoint protein): Mosaic variegated aneuploidy syndrome (ORPHA:1052, occasional)
- EPCAM (epithelial cell adhesion molecule): Lynch syndrome (ORPHA:144, occasional)
- CEP57 (centrosomal protein 57): Mosaic variegated aneuploidy syndrome (ORPHA:1052, occasional)
- PIK3CA (phosphatidylinositol-4,5-bisphosphate 3-kinase catalytic subunit alpha): Lynch syndrome (ORPHA:144, occasional)
- GDF2 (growth differentiation factor 2): Hereditary hemorrhagic telangiectasia (ORPHA:774, occasional)
- KRAS (KRas proto-oncogene, GTPase): Lynch syndrome (ORPHA:144, occasional)

Further genes annotated to more specific terms (18):
- ALK (ALK receptor tyrosine kinase)
- AXIN2 (axin 2)
- BMPR1A (bone morphogenetic protein receptor type 1A)
- CDKN2A (cyclin dependent kinase inhibitor 2A)
- CHEK2 (checkpoint kinase 2)
- DICER1 (dicer 1, ribonuclease III)
- FLCN (folliculin)
- GREM1 (gremlin 1, DAN family BMP antagonist)
- KEAP1 (kelch like ECH associated protein 1)
- MBD4 (methyl-CpG binding domain 4, DNA glycosylase)
- MDM2 (MDM2 proto-oncogene)
- MSH3 (mutS homolog 3)
- MUTYH (mutY DNA glycosylase)
- NTHL1 (nth like DNA glycosylase 1)
- POLD1 (DNA polymerase delta 1, catalytic subunit)
- POLE (DNA polymerase epsilon, catalytic subunit)
- RNF43 (ring finger protein 43)
- TP53 (tumor protein p53)
